Organism: Homo sapiens
Source: Enrichr library Elsevier Pathway Collection
Set type: genes taking part in a curated pathway
Resource: http://www.transgene.ru/disease-pathways/

Genes (23):
NPY, GNAI3, NPY1R, CAMKK1, MAPK3, CAMKK2, MAP2K2, MAP2K1, CAMK1, CRH, PDPK1, CREB1, MAPKAPK2, RASGRF1, RAP1A, CAMK4, MAPK1, GNAI1, RASGRP1, POMC, GNAI2, BRAF, ITPR1

Gene list: NPY1R -> CRH/POMC Production
